Endocrine Bone Diseases
Homo sapiens, Rat Genome Database disease ontology annotations

Diseases of the bones related to hyperfunction or hypofunction of the endocrine glands.

Identifier: DOID:9007819
Synonyms: Endocrine Bone Disease
Parent terms: is a bone disease; is a endocrine system disease
Child terms with annotated genes: congenital hypothyroidism (65); isolated growth hormone deficiency (21); acromegaly (4); Gigantism (12)
Evidence codes: EXP inferred from experiment

Genes annotated directly (2):
- PDGFA (platelet derived growth factor subunit A): EXP from CTD PMID:18635661
- PTH (parathyroid hormone): EXP from CTD PMID:18635661

Further genes annotated to more specific terms (95):
RUNX2, NGFR, GHR, ANKRD26, PTCHD1, PRKAR1A, TSHR-AS1, EGR1, GHRH, RNPC3, BRCA2, KAT6B, IYD, SMARCA2, SOX3, DUOX2, FOXI1, MAPT, IGFALS, PRPS1, NEFH, TUBB1, THRA, PAX8, HBB,
DNMT3A, SAMD9, FIBP, SBDS, SYN1, GLIS3, POU1F1, WDR44, TTF1, SALL1, INHBB, ATP5PD, LHX3, GH-LCR, KCNJ10, MED12, TPO, NKX2-5, GNAS, GPC3, NEFM, NKX2-1, IGSF1, TRHR, DUOXA2,
DDX11, G6PD, EZH2, ARID1B, BGLAP, SLC26A7, BTK, DIAPH1, OTOF, SLC5A5, UBE3B, CLDN9, GPC4, SLC26A4, RNF125, OTX2, FOS, CTNNB1, NSD1, DYNC1H1, PPARGC1A, SPAG17, GHSR, DNA2, LARP7,
H1-4, IARS2, TSHR, IGF1, ARPC5, TBL1X, FOXE1, GH1, GHRHR, RETSAT, NEFL, WDR36, HPCA, IRS4, OFD1, TSHB, ADNP, TG, EP300, ZNF711
